determination of left/right symmetry
Gallus gallus, Gene Ontology annotations

The establishment of an organism's body plan or part of an organism with respect to the left and right halves. The pattern can either be symmetric, such that the halves are mirror images, or asymmetric where the pattern deviates from this symmetry.

Identifier: GO:0007368
Synonyms: determination of left/right asymmetry
Parent terms: is a determination of bilateral symmetry; part of left/right pattern formation
Child terms with annotated genes: determination of left/right asymmetry in lateral mesoderm (3); determination of pancreatic left/right asymmetry (5); determination of left/right asymmetry in nervous system (1); epithelial cilium movement involved in determination of left/right asymmetry (4); determination of heart left/right asymmetry (19); establishment of left/right asymmetry (3); determination of digestive tract left/right asymmetry (6); determination of liver left/right asymmetry (5)
Aspect: biological process
Evidence codes: IBA biological aspect of ancestor; IEA electronic annotation; IEP expression pattern; ISA sequence alignment

Genes annotated directly (3):
- ATVR1 (serine/threonine-protein kinase receptor): involved in, ISA PMID:10885742
- NPHP3 (nephrocystin 3): involved in, IBA; IEA
- PITX2 (paired like homeodomain 2): involved in, IEP PMID:9708732

Genes annotated directly: involved in, IEA (5):
DNAI1, FOXJ1, ZIC3, DAW1, PKD2

Genes annotated directly: involved in, IBA (5):
- LRRIQ1 (leucine rich repeats and IQ motif containing 1)
- CCDC103 (coiled-coil domain containing 103)
- CFC1 (cripto, FRL-1, cryptic family 1)
- DNAAF1 (dynein axonemal assembly factor 1)
- NEK8 (NIMA related kinase 8)

Further genes annotated to more specific terms (20):
ALDH1A2, ASB2, CCDC39, CCDC40, CER1, CFAP45, DLL1, DVL1, ENKUR, GATA4, IHH, LRRC6, NOTCH1, NOTCH2, OFD1, PIERCE1, SHH, SMO, TBX20, VANGL2
